Disease: delayed sleep phase syndrome
Species: Rattus norvegicus
Database: Rat Genome Database disease ontology annotations
Description: A sleep disorder characterized by an extreme evening preference, sleep-onset insomnia, and difficulty in awakening at the desired time.
Identifier: DOID:0111141
Synonyms: DSPD
Parent terms: is a advanced sleep phase syndrome
Evidence codes: ISO sequence orthology

Genes annotated directly (1):
- Cry1 (cryptochrome circadian regulator 1): ISO from ClinVar PMID:25741868 | susceptibility, ISO from OMIM
